Kinase: GUCY2C (guanylate cyclase 2C)
Species: Homo sapiens
Database: KEA3, ARCHS4.coexp library
Content: genes co-expressed with the kinase across public RNA-seq samples

Co-expressed genes (300):
ABCG2, ABO, ACADS, ACE, ACE2, ACOX1, ACSL5, ACSS2, ACY1, ADAMDEC1, ADGRG7, ADH1C, ADTRP, AGPAT2, AGR2, AKR7A3, ALDOB, ALPI, AMN, ANKS4B, ANO9, ANPEP, ANXA13, AOC1, APOA4,
APOBEC1, APOC3, ARHGEF16, ATP10B, ATP1A1, ATP8B1, B3GALT5, B3GNT3, BAIAP2L2, BCL2L15, BTNL3, BTNL8, C3orf85, CA4, CAPN5, CAPN9, CASP5, CBLC, CCL15-CCL14, CCL25, CD2AP, CDC42EP5, CDH1, CDH17, CDHR2,
CDHR5, CDX1, CDX2, CEACAM1, CEACAM20, CEACAM5, CES2, CES3, CGN, CHP2, CKMT1A, CLCA1, CLCA4, CLDN15, CLDN23, CLDN3, CLDN7, CLRN3, CMBL, CORO2A, CPO, CREB3L3, CUBN, CYBRD1, CYP2C18,
CYP2J2, CYP4F12, CYP4F2, DDC, DEFA5, DEFA6, DGAT1, DHRS11, DMBT1, DPEP1, DPP4, DQX1, DSC2, DSG2, ELF3, ELMO3, ENPEP, ENPP7, ENTPD5, ENTPD8, EPB41L4B, EPCAM, EPS8L2, EPS8L3, ERBB3,
ERICH4, ESRRA, FABP1, FABP2, FABP6, FAM3B, FAM3D, FCGBP, FUT3, FXYD3, GATA5, GBA3, GBP3, GCNT3, GDA, GGT6, GIPC2, GMDS, GNA11, GPA33, GPR160, GPX2, GSTA1, GUCA2A, GUCA2B,
HEPH, HHLA2, HKDC1, HNF4A, HNF4G, HSD11B2, HSD17B11, HSD17B2, IGHA1, IGHA2, IGHV3-74, IHH, IL17RE, IL22RA1, ISX, ITLN1, ITLN2, KCNJ13, KCNK5, KCNQ1, KHK, KLF5, KRT20, LCT, LGALS2,
LGALS3, LGALS4, LRRC19, LRRC31, LRRC66, LYPD8, MALL, MALRD1, MAOA, MEP1A, MEP1B, MGAM, MGAT4B, MISP, MOGAT2, MS4A10, MS4A12, MST1R, MTMR11, MTTP, MUC13, MUC17, MUC2, MUC3A, MVP,
MYH14, MYO15B, MYO1A, MYO1D, MYO5B, MYO7B, MYRFL, NAALADL1, NBL1, NEURL1B, NHERF4, NLRP6, NOS2, NOX1, NR1H4, NR1I2, NR3C2, NXPE1, NXPE4, OAT, OLFM4, OTC, PBLD, PCK1, PCK2,
PDZK1, PHGR1, PIGR, PLA2G12B, PLA2G2A, PLB1, PLCB3, PLEKHG6, PLS1, POF1B, PPP1R14D, PRAP1, PRR15, PRR15L, PRSS8, PTPRH, PYY, RAPGEFL1, RBM47, RBP2, REG3A, REG4, RETSAT, RNF128, SACK1E,
SDCBP2, SEC16B, SELENOP, SEMA4G, SH3D19, SI, SLC10A2, SLC13A1, SLC13A2, SLC15A1, SLC17A4, SLC1A1, SLC23A1, SLC26A3, SLC28A1, SLC34A3, SLC36A1, SLC39A5, SLC3A1, SLC44A4, SLC46A3, SLC51B, SLC5A1, SLC5A12, SLC5A9,
SLC67A1, SLC6A19, SLC7A7, SLC7A9, SLC9A2, SLC9A3, SMIM24, SMPD3, SMPDL3A, SOWAHA, SPINK4, SPINT1, ST14, ST6GALNAC1, SUCLG2, SULT1A2, SULT1A4, SULT1B1, TBX10, TDP2, TFF3, TINAG, TJP3, TM4SF20, TM6SF2,
TMC4, TMEM238L, TMEM253, TMEM37, TMEM45B, TMEM54, TMEM82, TMIGD1, TMPRSS2, TPRN, TRIM15, TRIM31, TSPAN8, TST, TUBAL3, UGT2B17, UNC5CL, URAD, USH1C, VDR, VIL1, VILL, XPNPEP2, ZBTB7B, ZG16
